coproporphyrinogen dehydrogenase activity
Escherichia coli K-12, Gene Ontology annotations

Catalysis of the reaction: coproporphyrinogen III + 2 S-adenosyl-L-methionine = protoporphyrinogen IX + 2 CO2 + 2 L-methionine + 2 5'-deoxyadenosine.

Identifier: GO:0051989
Synonyms: oxygen-independent coproporphyrinogen-III oxidase activity
Parent terms: is a oxidoreductase activity, acting on the CH-CH group of donors
Aspect: molecular function
Evidence codes: IBA biological aspect of ancestor; IDA direct assay; IEA electronic annotation

Genes annotated directly (1):
- hemN (coproporphyrinogen III dehydrogenase): enables, IDA PMID:12114526; IEA; IBA
